defense response to Gram-positive bacterium
Caenorhabditis elegans, Gene Ontology annotations

Reactions triggered in response to the presence of a Gram-positive bacterium that act to protect the cell or organism.

Identifier: GO:0050830
Synonyms: defence response to Gram-positive bacteria; defence response to Gram-positive bacterium; defense response to Gram-positive bacteria
Parent terms: is a defense response to bacterium
Aspect: biological process
Evidence codes: IBA biological aspect of ancestor; IC inferred by curator; IDA direct assay; IEA electronic annotation; IEP expression pattern; IGI genetic interaction; IMP mutant phenotype

Genes annotated directly (75):
- clec-78 (C-type LECtin): involved in, IMP PMID:16809667
- C50F4.8 (CPG4 domain-containing protein): involved in, IMP PMID:16809667
- srb-6 (Serpentine receptor class beta-6): involved in, IMP PMID:28873053
- hlh-30 (Helix-loop-helix protein 30): involved in, IMP PMID:16809667; IEP PMID:24882217; IMP PMID:24882217; IGI with dkf-1 PMID:27184844; 1 more
- lys-5 (Lysozyme-like protein 5): involved in, IGI with lys-4 PMID:20617181; IMP PMID:21931778; IEP PMID:24882217; IGI with ilys-2 PMID:24882217
- spp-5 (Saposin B-type domain-containing protein): involved in, IDA PMID:19818806
- atg-16.2 (Autophagic-related protein 16.2): involved in, IEP PMID:24882217
- cebp-1 (CCAAT/enhancer-binding protein homolog 1): involved in, IMP PMID:34407394
- nsy-1 (Mitogen-activated protein kinase kinase kinase nsy-1;mitogen-activated protein kinase kinase kinase): involved in, IMP PMID:12142542
- sek-1 (Dual specificity mitogen-activated protein kinase kinase sek-1): involved in, IMP PMID:12142542; IMP PMID:24972867
- math-38 (MATH domain-containing protein): involved in, IEP PMID:24882217; IMP PMID:24882217
- bar-1 (Beta-catenin/armadillo-related protein 1): involved in, IMP PMID:20617181
- mek-2 (Dual specificity mitogen-activated protein kinase kinase mek-2): involved in, IMP PMID:15268855
- pgp-5 (P-GlycoProtein related): involved in, IEP PMID:17888400; IMP PMID:17888400
- dkf-2 (Serine/threonine-protein kinase dkf-2): involved in, IMP PMID:19371715
- skpo-1 (Peroxidase skpo-1): involved in, IMP (occurs in hypodermis) PMID:24621828
- sur-2 (Mediator of RNA polymerase II transcription subunit 23): involved in, IMP PMID:15268855
- clec-7 (C-type LECtin): involved in, IEP PMID:24882217
- F53A9.8 (Zinc transporter Slc39a7): involved in, IMP PMID:16809667; IEP PMID:24882217
- lys-4 (LYSozyme): involved in, IGI with lys-5 PMID:20617181
- ilys-5 (lysozyme): involved in, IBA; IEA
- ksr-1 (Kinase suppressor of Ras A): involved in, IMP PMID:15268855
- clec-172 (C-type lectin domain-containing protein): involved in, IEP PMID:24882217
- wwp-1 (E3 ubiquitin-protein ligase wwp-1): involved in, IMP PMID:20209166
- dbl-1 (Protein dbl-1): involved in, IMP PMID:17975555
- dcr-1 (Death-promoting deoxyribonuclease): acts upstream of or within, IMP PMID:23918784
- pmk-1 (Mitogen-activated protein kinase pmk-1): involved in, IMP PMID:17975555; IMP PMID:24972867
- clec-61 (VWFA domain-containing protein): involved in, IGI with clec-60 PMID:20617181
- nipi-3 (Protein nipi-3): involved in, IMP PMID:34407394
- ilys-1 (lysozyme): involved in, IBA
- lin-25 (Protein lin-25): involved in, IMP PMID:15268855
- drd-50 (ShKT domain-containing protein): involved in, IMP PMID:16809667
- his-24 (Histone 24): involved in, IMP PMID:22083954
- spl-2 (sphinganine-1-phosphate aldolase): involved in, IMP PMID:20617181
- lec-8 (putative galaptin lec-8): involved in, IC PMID:19635802
- clec-264 (C-type lectin domain-containing protein): involved in, IEP PMID:24882217
- lin-45 (Raf homolog serine/threonine-protein kinase): involved in, IMP PMID:15268855
- clec-52 (C-type lectin domain-containing protein): involved in, IEP PMID:24882217
- lys-2 (Lysozyme-like protein 2): involved in, IMP PMID:21931778
- ilys-2 (Invertebrate-type lysozyme 2): involved in, IEP PMID:24882217; IGI with lys-5 PMID:24882217; IBA; IEA
- hsf-1 (Heat shock transcription factor hsf-1): involved in, IMP PMID:16916933
- spp-2 (Saposin B-type domain-containing protein): involved in, IEP PMID:24882217
- mpk-1 (Mitogen-activated protein kinase mpk-1): involved in, IMP PMID:15268855; IGI with unc-32 PMID:20617181
- R08F11.7 (Peroxidase): involved in, IMP PMID:24621828
- spp-1 (Saposin B-type domain-containing protein): involved in, IDA PMID:19818806; IEP PMID:24882217
- sma-6 (Serine/threonine-protein kinase receptor sma-6): involved in, IMP PMID:24972867
- daf-16 (Forkhead box protein O): involved in, IMP PMID:24972867
- nasp-1 (Protein NASP homolog 1): involved in, IMP PMID:23918784
- clec-71 (C-type lectin domain-containing protein): involved in, IGI with clec-70 PMID:20617181
- dkf-1 (Serine/threonine-protein kinase dkf-1): involved in, IGI with hlh-30 PMID:27184844; IMP PMID:27184844
- ilys-3 (Invertebrate-type lysozyme 3): involved in, IMP PMID:16809667; IBA; IEA
- ilys-6 (Invertebrate-type lysozyme 6): involved in, IBA; IEA
- clec-60 (VWFA domain-containing protein): involved in, IGI with clec-61 PMID:20617181
- unc-32 (V-type proton ATPase 116 kDa subunit a 1): involved in, IGI with mpk-1 PMID:20617181
- irg-5 (CUB-like domain-containing protein): involved in, IMP PMID:16809667
- lys-1 (Lysozyme-like protein 1): involved in, IMP PMID:21209831
- gale-1 (UDP-glucose 4-epimerase): involved in, IMP PMID:25298520
- clec-218 (C-type lectin domain-containing protein): involved in, IEP PMID:24882217
- cyp-37B1 (Cytochrome P450): involved in, IMP PMID:20617181; IEP PMID:24882217; IMP PMID:24882217
- lys-7 (Lysozyme-like protein 7): involved in, IMP PMID:16809667; IMP PMID:21931778; IMP PMID:22841995
- clec-70 (C-type lectin domain-containing protein): involved in, IGI with clec-71 PMID:20617181
- spp-12 (Saposin B-type domain-containing protein): involved in, IMP PMID:22519640
- lgg-1 (Protein lgg-1): involved in, IEP PMID:24882217
- bli-3 (Dual oxidase 1): involved in, IMP PMID:25909649
- abf-2 (Antibacterial factor-related peptide 2): involved in, IEP PMID:24882217
- clec-82 (C-type lectin domain-containing protein): involved in, IEP PMID:24882217
- spp-3 (Saposin B-type domain-containing protein): involved in, IDA PMID:22677064
- adh-1 (Alcohol dehydrogenase 1): involved in, IMP PMID:20617181
- thn-2 (Pathogenesis-related protein 5-like): involved in, IMP PMID:16809667
- lgg-2 (Protein lgg;Protein lgg-2): involved in, IEP PMID:24882217
- clc-1 (Claudin): involved in, IMP PMID:21209831
- plc-1 (1-phosphatidylinositol 4,5-bisphosphate phosphodiesterase epsilon-1;Phosphoinositide phospholipase C): involved in, IMP PMID:27184844
- F43C11.7 (RING-type domain-containing protein): involved in, IMP PMID:20617181; IEP PMID:24882217; IMP PMID:24882217
- hpx-2 (Heme peroxidase 2 light chain): involved in, IMP PMID:24621828
- ftn-2 (Ferritin): involved in, IEP PMID:24882217
